Organism: Homo sapiens
Source: Enrichr library Rummagene signatures
Set type: gene sets mined from supplementary tables of open-access papers
Resource: https://rummagene.com/

Labelled down (30):
- ATF2 (activating transcription factor 2)
- EP300 (EP300 lysine acetyltransferase)
- ESRRA (estrogen related receptor alpha)
- FOXO3 (forkhead box O3)
- GATA4 (GATA binding protein 4)
- GATA6 (GATA binding protein 6)
- KLF15 (KLF transcription factor 15)
- MEF2A (myocyte enhancer factor 2A)
- MEF2C (myocyte enhancer factor 2C)
- MYOCD (myocardin)
- MYOD1 (myogenic differentiation 1)
- NKX2-5 (NK2 homeobox 5)
- NR4A3 (nuclear receptor subfamily 4 group A member 3)
- NRIP1 (nuclear receptor interacting protein 1)
- PPARA (peroxisome proliferator activated receptor alpha)
- PPARD (peroxisome proliferator activated receptor delta)
- PPARG (peroxisome proliferator activated receptor gamma)
- PPARGC1A (PPARG coactivator 1 alpha)
- PPARGC1B (PPARG coactivator 1 beta)
- RORA (RAR related orphan receptor A)
- RXRA (retinoid X receptor alpha)
- SIN3A (SIN3 transcription regulator family member A)
- SP1 (Sp1 transcription factor)
- SRF (serum response factor)
- SRSF2 (serine and arginine rich splicing factor 2)
- STAT4 (signal transducer and activator of transcription 4)
- TBX5 (T-box transcription factor 5)
- TFAM (transcription factor A, mitochondrial)
- THRB (thyroid hormone receptor beta)
- TP53 (tumor protein p53)

Set: PMC4677315-srep17686-s6.xls-IPA Transcription Factor down-Upstream Regulator
Study: PMC4677315
